GO term: histone H2AXS139 kinase activity
Species: Rattus norvegicus
Database: Gene Ontology annotations
Description: Catalysis of the reaction: histone H2AX-serine (position 139) + ATP = histone H2AX-phosphoserine (position 139) + ADP. This reaction is the addition of a phosphate group to the serine residue at position 139 of histone variant H2AX.
Identifier: GO:0035979
Parent terms: is a protein serine/threonine kinase activity; is a histone H2AX kinase activity
Aspect: molecular function
Evidence codes: IEA electronic annotation; ISO sequence orthology

Genes annotated directly (3):
- Atm (ATM serine/threonine kinase): enables, ISO
- Atr (ATR checkpoint kinase): enables, IEA; ISO
- Prkdc (protein kinase, DNA-activated, catalytic subunit): enables, ISO
